Organism: Homo sapiens
Source: Gene Ontology annotations
Aspect: cellular component
Evidence codes: IDA direct assay; IEA electronic annotation

Genes annotated directly (3):
- CCIN (calicin): located in, IDA PMID:36546111; IEA
- CYLC1 (cylicin 1): located in, IDA PMID:38573307; IEA
- CYLC2 (cylicin 2): located in, IEA

GO term: cytoskeletal calyx
A large cytoskeletal structure located at the posterior end of the perinuclear theca of a mammalian sperm head. The nucleus is tightly associated with the calyx, which contains calicin and basic cylicin proteins.
Identifier: GO:0033150
Parent terms: is a cellular anatomical structure; part of perinuclear theca
